Transcription factor: NFE2L3 (NFE2 like bZIP transcription factor 3)
Species: Homo sapiens
Database: ChEA3 tissue library, breast
Content: genes co-expressed with the factor in samples of this tissue

Co-expressed genes (299):
AXL, COL13A1, ACSL5, DNMBP, SMURF2, CCRL2, CPOX, CLDND1, NCEH1, SRPK1, ADAM8, HMGA1, TGM2, C6orf52, CTNNAL1, KLHL4, GCNT2, CDCA7L, ETV1, STAMBPL1, AC009237.17, AC009238.7, PCNX4, CHST11, MAPK14,
E2F7, CLIC1, HSD17B11, MICAL2, ADGRF5, ADORA2B, CALM2, MCFD2, ENO1, PODXL, PTPRJ, SYNJ2, FRMD5, OSBPL3, MTCO2P16, PPP2R5D, PGBD1, TRAM2, TUBB, HMSD, SMIM13, MRPS10, OTUB2, S100A5, KCTD14,
TEAD1, RP11-402G3.3, ARHGAP42, ERCC6L, F2RL1, RPL7L1, SH2B3, NRP1, NT5E, RNF8, ARHGAP29, MAMLD1, BUB1, AC009237.16, MED20, EPDR1, CSF1, EXT1, IGFBPL1, PLAU, RP11-793I11.1, BAG2, SLC43A3, LDHA, PPIL1,
FOXQ1, ANLN, CKAP2L, DONSON, DCBLD2, ANTXR2, KIF2C, PMAIP1, LAYN, MSN, ARHGEF28, NCAPG, CNN3, BIRC2, MTCH1, UBASH3B, SORCS2, ZC3H12C, DDAH1, FOSL1, HEG1, PGK1, ACO1, SOAT1, LPIN2,
BCL2L1, LDLR, BCAT1, CLCN4, EDIL3, HPCAL1, NIBAN2, RBPJ, HOXD1, PALM2AKAP2, DLGAP5, ADAMTS12, DOCK4, YOD1, DEK, KLHL5, PLAT, DIPK1A, CEP55, CDC42EP3, OR10Y1P, HERC5, ARHGEF18, CAPN2, SLC36A4,
KIFC1, EPHA2, ALG1L5P, MED17, ANKRD13C, EPG5, FAM3C, TARS1, ENTR1P1, TMEM92, ROR1, LINC02693, KCTD20, LBR, SLC35F2, SMARCA1, DNAJC9, HMGN4, CDCP1, EVI5, SHC3, ADGRE5, EPHX4, BDNF, MTATP6P16,
RP11-529A4.4, TOMM34, COPB1, ZNF697, CCNA2, DEPDC1, TAP2, CEP170, GBP3, PHF19, TOR4A, CENPI, PRKD3, THBS1, RBL1, TCF19, CENPQ, LHFPL4, RP11-751K21.1, MSANTD4, SPRED1, CLGN, DIAPH3, CYP2U1, LRRC20,
CGAS, RASA1, USP28, AC108463.2, NUP153, ZCCHC18, MTCO1P55, AGTPBP1, SCN5A, FLNC, PHLDA1, NGF, AC009238.8, POGLUT3, TOX2, PARP4, UBR2, SMC3, AKR1B1P1, MGAT2, S100A6, SLCO1B3, ERAP1, NFKBIE, OTUD4,
RP1-186E20.1, NKIRAS1, HYLS1, TNFRSF21, RP11-435I10.3, PPP1R18, RGMB, TMED5, FOXA2, SPANXB1, MTCL1, BTN2A1, MIS12, MUSK, KIF4A, FAM171A1, BNIP3, BMAL2, NPAS2, MAPRE1, FRMD6, MCMBP, TRDMT1, BTBD10, SRGAP2D,
RCN1, ANXA10, CIP2A, EIF5A2, SMAD3, NMBR, KLHDC3, NUP88, XAGE1A, NOG, AFAP1, NECTIN3, S100A4, CUL2, NSD2, STIL, LONRF3, CMTR1, TBCEL, C4orf46, DNAJB6, POFUT1, EVI2A, PALS1, CLIP4,
TMEM123, GMNN, PDP1, OGFRL1, TMEM171, EXOSC9, SLC37A2, BTN2A2, RAB28, TPX2, CEP57, KIFC3, CORO1C, ALKBH8, CT83, KCNQ5, TNIP1, BTBD18, CCNJL, RP11-480G7.2, ERRFI1, SNAPC1, CCDC82, MICB, CCDC50,
ILDR2, TMEM14B, LPAR1, PNMA2, ZMYM1, PSMD2, ITGA3, TAF5, SLC17A5, ZW10, EHD1, KIF18A, FEZ2, AP2B1, PTCD3, ARMCX5, NUDCD1, ETV4, CICP16, CD99L2, PKM, CPNE1, EPHB2, PRKCA
